Relations of Homo sapiens C2CD3 in curated interaction databases, through Pathway Commons

C2CD3 interacts with AGBL4 (BioGRID) [PMID 36674791]; BBS1 (IntAct) [PMID 24997988]; BBS2 (IntAct) [PMID 24997988]; BBS4 (IntAct) [PMID 24997988]; BBS5 (IntAct) [PMID 24997988]; BBS7 (IntAct) [PMID 24997988]; BBS9 (IntAct) [PMID 24997988]; BICD1 (BioGRID) [PMID 28718761]; BICD2 (BioGRID) [PMID 28718761]; CDC14A (IntAct/BioGRID) [PMID 27880917]; CENPJ (BioGRID) [PMID 24613305]; CEP128 (IntAct/BioGRID) [PMID 26638075]; CEP135 (IntAct/BioGRID) [PMID 26638075, 34079125]; CEP162 (IntAct/BioGRID) [PMID 26638075]; CEP63 (IntAct/BioGRID) [PMID 24613305, 35709258]; CEP89 (IntAct/BioGRID) [PMID 26638075]; CNTRL (IntAct/BioGRID) [PMID 26638075]; H2AC12 (IntAct/BioGRID) [PMID 30021884]; H2BC21 (IntAct/BioGRID) [PMID 30021884]; HOOK2 (IntAct) [PMID 34882091]; KIF23 (BioGRID) [PMID 31586073]; MED4 (IntAct/BioGRID) [PMID 25281560]; NDC80 (BioGRID) [PMID 34079125]; NIN (BioGRID) [PMID 28718761]; OFD1 (IntAct/BioGRID) [PMID 24997988, 26496610].
C2CD3 interacts with PCM1 (IntAct/BioGRID) [PMID 26638075, 34079125]; PLEC (IntAct) [PMID 30021884]; RET (BioGRID) [PMID 26638075, 34079125]; RYBP (IntAct) [PMID 34316702]; SOX2 (BioGRID) [PMID 34732716]; SPICE1 (IntAct/BioGRID) [PMID 26638075]; STIL (BioGRID) [PMID 34079125]; SYNE3 (BioGRID) [PMID 34079125]; TOP3B (BioGRID) [PMID 35748872]; TRIM25 (BioGRID) [PMID 29117863]; TRIM37 (BioGRID) [PMID 32908313]; TTC8 (IntAct) [PMID 24997988]; VIRMA (BioGRID) [PMID 29507755]; YWHAG (IntAct/BioGRID) [PMID 36931259]; YWHAH (IntAct/BioGRID) [PMID 36931259].